Organism: Mus musculus
Source: miEAA, miRWalk GO mature

microRNAs (1):
mmu-miR-223-3p

microRNA set: GO0006002 fructose 6 phosphate metabolic process
